Organism: Mus musculus
Source: miEAA, miRTarBase mature

microRNAs (1):
mmu-miR-15a-5p

microRNA set: Klhl22
